Organism: Homo sapiens
Source: Alliance of Genome Resources disease annotations
Evidence codes: IAGP association of genotype and phenotype; IEA electronic annotation; IEP expression pattern

Associated genes (8):
- BCL2L1 (BCL2 like 1): marker, IEP PMID:9475763
- CD36 (CD36 molecule (CD36 blood group)): marker, IEP PMID:8555064
- ELANE (elastase, neutrophil expressed): implicated via orthology, IEA based on Elane (Rno) | marker, IEP PMID:18768782
- EPOR (erythropoietin receptor): marker, IEP PMID:9207443
- GSR (glutathione-disulfide reductase): marker, IEP PMID:8569275
- GSTM1 (glutathione S-transferase mu 1): implicated, IAGP PMID:22018952
- HFE (homeostatic iron regulator): implicated, IAGP PMID:19258483
- JAK2 (Janus kinase 2): implicated, IAGP PMID:15781101; IAGP | implicated via orthology, IEA based on Jak2 (Mmu)

Shown not to apply (1):
- HFE : not implicated, IAGP PMID:19258483

Disease: polycythemia vera
A myeloproliferative neoplasm characterized by erythroid hyperplasia, myeloid leukocytosis, thrombocytosis, and splenomegaly.
Identifier: DOID:8997
Synonyms: ACQUIRED POLYCYTHEMIA VERA; chronic erythremia; erythremia; erythremias; Osler-Vaquez disease; Osler-Vaquez syndrome
Parent terms: is a primary polycythemia; is a leukemia; is a myeloproliferative neoplasm
